Cell type: Differentiated muscle cell, Skeletal muscle, Rhabdomyosarcoma
Species: Homo sapiens
Database: CellMarker 2.0
Papers: FOXF1 is required for the oncogenic properties of PAX3-FOXO1 in rhabdomyosarcoma. Oncogene 2021 (PMID 33627785)
Tissue: Skeletal muscle
Condition: Rhabdomyosarcoma

Marker genes (1):
- MUTYH (mutY DNA glycosylase): experiment (PMID 33627785)
